Organism: Homo sapiens
Source: Gene Ontology annotations
Aspect: biological process
Evidence codes: ISS sequence or structural similarity

Genes annotated directly (1):
- GUCA1A: involved in, ISS

GO term: positive regulation of guanylate cyclase activity
Any process that activates or increases the frequency, rate or extent of guanylate cyclase activity.
Identifier: GO:0031284
Synonyms: up regulation of guanylate cyclase activity; up-regulation of guanylate cyclase activity; upregulation of guanylate cyclase activity
Parent terms: is a positive regulation of cyclase activity; is a positive regulation of lyase activity; is a positive regulation of purine nucleotide biosynthetic process
